Organism: Mus musculus
Source: Gene Ontology annotations
Aspect: molecular function
Evidence codes: IMP mutant phenotype; ISO sequence orthology

Genes annotated directly (2):
- Hdac9 (histone deacetylase 9): enables, IMP PMID:21708950
- Sirt6 (sirtuin 6): enables, ISO

GO term: histone H3K9 deacetylase activity, hydrolytic mechanism
Catalysis of the reaction: histone H3 N6-acetyl-L-lysine (position 9) + H2O = histone H3 L-lysine (position 9) + acetate. This reaction represents the removal of an acetyl group from lysine at position 9 of the histone H3 protein.
Identifier: GO:0032129
Synonyms: histone deacetylase activity (H3-K9 specific); histone H3-K9 deacetylase activity
Parent terms: is a histone H3K deacetylase activity; is a histone deacetylase activity, hydrolytic mechanism
